Organism: Mus musculus
Source: miEAA, miRPathDB WikiPathways mature

microRNAs (2):
- mmu-miR-127-3p
- mmu-miR-664-3p

microRNA set: Tryptophan metabolism
